microRNA set: CUCUCUA
Species: Gallus gallus
Database: miEAA, miRBase Seed family mature

microRNAs (1):
gga-miR-1717
